Organism: Mus musculus
Source: TISSUES (Jensen lab), knowledge channel; confidence from 1 to 5
Aspect: BrendaTissueOBO

Genes annotated directly: confidence 4, UniProtKB-RC (158):
Anxa6, Sla, Dok3, Arhgap35, BC005624, Diaph1, Prkcd, Zc3hav1, Tyk2, Rpl10a, H4f16, Ptpn6, Ldha, Arrb1, Mapre2, Rasa3, Tjp1, Tpsb2, Hs2st1, Cfl1, Tfrc, Skap1, Was, Tbcb, Hgsnat,
Lrrc25, Hgs, Fnbp1, H4c8, Pgam1, Vip, Fxr1, H4c12, Rps10, Scin, H4c6, Epb41, Vav1, Txk, Pstpip2, Arap3, Mapk14, Ptpre, Plcg1, Hsp90aa1, H4c4, Pecam1, Ptpra, Anapc2, Hnrnpu,
Elmo2, Tmem154, Acly, Prpf4b, H4c9, Mcrip1, Lpp, Fyb1, Rbck1, Ms4a2, Syk, Myh9, Itgb1, Rdh11, Usp9x, G6pdx, Plec, Ccl7, Btk, Dapp1, Tiam1, Gars1, Pik3r1, Pbrm1, Msn,
Glce, Memo1, Nudcd2, Hcls1, Skap2, Dok1, Laptm5, H4c14, H4c3, Cdv3, Bcr, Tec, Ctnnd1, Arhgef10l, Rps3a1, H4c2, Plcg2, Otud4, Cd34, Arpc3, Csf2rb, H4c17, Tyrobp, Ampd2, Clnk,
Gm28635, Fes, Marf1, Avil, Mapk1, Cbl, Inpp5d, Fcer1g, Shc1, Ltc4s, Ptpn18, Strap, Nhsl3, Anpep, Naxd, Usp24, Arhgap1, Hspa4, Cep43, Clic1, Trip4, Ptk2b, Klc1, H4c18, Samsn1,
Pfkp, Rplp0, Lpxn, H4c11, Nsfl1c, Set, Hsp90ab1, Gab2, Vim, H4c1, Vwa5a, Pgm1, Lcp2, Mtmr6, Stap1, Pag1, Stk4, Nck2, Pik3r2, Vps35, Kit, Cherp, Ptpn11, Hdc, Epha3,
Cd93, Lat2, Fer, Erbin, Mapk3, Uba1, Itsn2, Arhgap12

Term: mast cell
A large cell that occurs especially in connective tissue and has basophilic granules containing substances (as histamine and heparin) which mediate allergic reactions.
Identifier: BTO:0000830
Parent terms: is a connective tissue
